Relations of Homo sapiens VAMP7 in curated interaction databases, through Pathway Commons

VAMP7 interacts with AGFG1 (IntAct/HPRD) [PMID 18775314]; ANKRD27 (IntAct/BioGRID) [PMID 19745841]; AP3D1 (IntAct/BioGRID/HPRD) [PMID 12853575, 18775314]; AP3M1 (BioGRID) [PMID 12853575]; ARF6 (BioGRID) [PMID 34079125]; ARL8B (BioGRID) [PMID 35271311]; ASPH (BioGRID) [PMID 33961781]; ATP6AP1 (BioGRID) [PMID 35271311]; ATP6V0A1 (BioGRID) [PMID 35271311]; ATP6V1A (IntAct) [PMID 21674799]; ATP6V1B1 (BioGRID) [PMID 21674799]; B3GAT1 (BioGRID) [PMID 34079125]; BET1 (IntAct/BioGRID) [PMID 29568061, 33961781]; BFAR (BioGRID) [PMID 32614325]; CALM1 (BioGRID) [PMID 34821552]; CALM2 (BioGRID) [PMID 34821552]; CALM3 (BioGRID) [PMID 34821552]; CDC42 (BioGRID) [PMID 31871319]; CFTR (IntAct) [PMID 36012204]; CGAS (BioGRID) [PMID 30471916]; CGRRF1 (BioGRID) [PMID 32614325]; CTBP1 (IntAct) [PMID 31041561]; DIPK2A (BioGRID) [PMID 31251111]; DNAJC5 (BIND/HPRD) [PMID 15610015]; DNAJC5B (BioGRID) [PMID 33961781].
VAMP7 interacts with EDAR (BioGRID) [PMID 33961781]; FHIP2A (IntAct/BioGRID) [PMID 34882091]; GINM1 (IntAct/BioGRID) [PMID 26186194, 28514442, 33961781]; HRAS (IntAct/BioGRID) [PMID 30194290, 30639242]; IFITM1 (BioGRID) [PMID 34709727]; IFITM3 (BioGRID) [PMID 34709727]; KCNE3 (BioGRID) [PMID 33961781]; KCNK3 (IntAct) [PMID 36012204]; KRAS (IntAct/BioGRID) [PMID 30194290, 34079125]; LAMP1 (BioGRID) [PMID 34079125, 35271311]; LAMP2 (BioGRID) [PMID 34079125]; LAMP3 (BioGRID) [PMID 34079125]; LAMTOR1 (BioGRID) [PMID 33961781, 34079125]; LGALS9 (BioGRID) [PMID 31995728]; LMBR1L (BioGRID) [PMID 31073040]; MAP1LC3B (BioGRID) [PMID 27791468]; MAP3K2 (BIND) [PMID 12659851]; MAPK6 (BioGRID) [PMID 26972000]; MARCHF2 (BioGRID) [PMID 32614325]; MARCHF3 (BioGRID) [PMID 32614325]; MARCHF6 (BioGRID) [PMID 32614325]; MARCHF8 (BioGRID) [PMID 32614325]; MARCKS (BioGRID) [PMID 34079125]; NAPA (IntAct/BioGRID) [PMID 30833792, 33961781]; NAPG (BioGRID) [PMID 33961781].
VAMP7 interacts with NPC1 (BioGRID) [PMID 33144569]; NRAS (IntAct/BioGRID) [PMID 30194290]; OPALIN (BioGRID) [PMID 33961781]; PHLDA3 (IntAct) [PMID 17353931]; PIP4P2 (BioGRID) [PMID 33961781]; PLEKHM1 (IntAct/BioGRID) [PMID 33452816]; PMAIP1 (BioGRID) [PMID 32913203]; PPP2R1A (IntAct/BioGRID) [PMID 27173435]; PRKN (BioGRID) [PMID 35256949]; PTPN9 (BioGRID) [PMID 33112705]; RAB11A (BioGRID) [PMID 26553929, 34079125, 35271311]; RAB2A (BioGRID) [PMID 34079125]; RAB35 (BioGRID) [PMID 34079125]; RAB3B (BioGRID) [PMID 34079125]; RAB4A (BioGRID) [PMID 34079125]; RAB5A (BioGRID) [PMID 34079125]; RAB5C (BioGRID) [PMID 34079125]; RAB7A (BioGRID) [PMID 34432599, 35271311]; RAB9A (BioGRID) [PMID 34079125]; RAC1 (BioGRID) [PMID 31871319]; RAC2 (BioGRID) [PMID 31871319]; RAC3 (BioGRID) [PMID 31871319]; RHOA (BioGRID) [PMID 31871319]; RHOB (BioGRID) [PMID 31871319, 34079125]; RHOC (BioGRID) [PMID 31871319].
VAMP7 interacts with RHOD (BioGRID) [PMID 31871319]; RHOG (BioGRID) [PMID 31871319]; RHOH (BioGRID) [PMID 31871319]; RHOJ (BioGRID) [PMID 31871319]; RHOQ (BioGRID) [PMID 31871319]; RHOU (BioGRID) [PMID 31871319]; RND2 (BioGRID) [PMID 31871319]; RNF13 (BioGRID) [PMID 33961781]; RNF4 (BioGRID) [PMID 29180619]; SAAL1 (BioGRID) [PMID 33961781]; SCAMP1 (BioGRID) [PMID 35271311]; SCGN (BioGRID) [PMID 33961781]; SIRT2 (IntAct/BioGRID) [PMID 26186194, 28514442, 33961781]; SLC1A1 (BioGRID) [PMID 33961781]; SNAP23 (BIND/IntAct/BioGRID/HPRD) [PMID 9614185, 12853575, 15610015, 26359495]; SNAP25 (BioGRID/HPRD) [PMID 12853575]; SNAP29 (IntAct/BioGRID/HPRD) [PMID 12853575, 26186194, 28514442, 33961781]; SNAP47 (IntAct) [PMID 26359495]; SPG21 (BioGRID) [PMID 35271311]; SQSTM1 (BIND) [PMID 12813044]; STX12 (IntAct/BioGRID) [PMID 26186194, 28514442, 33961781, 35271311]; STX17 (BioGRID) [PMID 31251111]; STX18 (BioGRID) [PMID 33961781]; STX1A (BioGRID/HPRD) [PMID 12853575]; STX3 (BioGRID/HPRD) [PMID 9614185, 26553929, 33961781].
VAMP7 interacts with STX4 (BioGRID/HPRD) [PMID 12853575, 14993220, 34079125]; STX6 (IntAct/BioGRID/HPRD) [PMID 12853575, 19557002, 33961781]; STX7 (IntAct/BioGRID/HPRD) [PMID 11278762, 19557002, 26186194, 28514442, 33961781, 34079125]; STX8 (IntAct/BioGRID/HPRD) [PMID 11278762, 19557002, 33112705, 33961781]; TGOLN2 (IntAct/BioGRID) [PMID 29568061]; TMEM106B (BioGRID) [PMID 35271311]; TMEM17 (IntAct/BioGRID) [PMID 26638075]; TMEM231 (BioGRID) [PMID 33961781]; TRIM67 (BioGRID) [PMID 36215168]; TSPAN3 (BioGRID) [PMID 33961781]; VAMP2 (HPRD) [PMID 11278762, 12853575]; VAMP3 (BioGRID/HPRD) [PMID 11278762, 35271311]; VAMP5 (BioGRID) [PMID 33961781]; VAMP8 (HPRD) [PMID 11278762]; VPS29 (BioGRID) [PMID 35271311]; VPS35 (BioGRID) [PMID 35271311]; VTI1B (BioGRID/HPRD) [PMID 11278762, 12853575, 33112705].
VAMP7 is in a complex with STX4 (CORUM) [PMID 16920918]; VAMP1 (CORUM) [PMID 16920918].